Organism: Homo sapiens
Source: miEAA, GO Annotations indirect mature

microRNAs (4):
hsa-miR-2052, hsa-miR-19a-5p, hsa-miR-19b-2-5p, hsa-miR-19b-1-5p

microRNA set: fibronectin fibril organization (GO:1905590)
